# PMC3228557-1471-2164-12-463-S3.XLS-Common Up-Ensembl ID

Organism: Homo sapiens
Source: Enrichr library Rummagene signatures
Set type: gene sets mined from supplementary tables of open-access papers
Resource: https://rummagene.com/

Labelled up (93):
FLT4, CHTOP, PBXIP1, PRPSAP1, CLCF1, HECTD1, BCL7B, TIMP2, ST6GALNAC6, CITED2, NDUFS4, PRKX, SUMO1, PRKY, ZNF746, NKX2-5, SRSF1, ZFP36L2, RASAL1, EWSR1, ZBTB10, FRYL, DNAJC25, RPS20, GMFG,
UAP1L1, YBX1, GLRX2, TBL2, RMDN3, RPL36AL, FTL, TCERG1, PML, CDH24, MAP3K11, PDIA6, SRPK1, RPL36A, ZFPM1, CACNG1, SKIC2, TUBGCP6, POU2F2, DGCR2, PDAP1, SLC16A2, MEGF6, MIX23, CHRM5,
STARD7, REST, SDC3, DCAF4L2, MRC2, PSMA7, RAX, TENM1, SMARCA5, FAF2, CDT1, ARPC1B, FARS2, COL4A2, LAMA4, TMEM167A, RANGAP1, ADORA1, IMP3, NDUFB8, PNMT, TRIM39, CPLX2, MUC20, TMEM40,
PTPRS, DCAF4, PRDM10, CYP4F3, DCAF4L1, KLK15, DCAF13, TENM4, HEMGN, SLC6A8, JMY, BAG6, HNRNPA3, ITGB1, DNAJC25-GNG10, CREBBP, LIMS1, EPOR

Study: PMC3228557
